protein acetylation
Rattus norvegicus, Gene Ontology annotations

The addition of an acetyl group to a protein amino acid. An acetyl group is CH3CO-, derived from acetic [ethanoic] acid.

Identifier: GO:0006473
Synonyms: protein amino acid acetylation
Parent terms: is a protein acylation
Child terms with annotated genes: N-terminal protein amino acid acetylation (2); internal protein amino acid acetylation (4); peptidyl-lysine acetylation (4)
Aspect: biological process
Evidence codes: ISS sequence or structural similarity

Genes annotated directly (3):
- Clock (clock circadian regulator): involved in, ISS
- Gtf2b (general transcription factor IIB): involved in, ISS
- Sphk1 (sphingosine kinase 1): involved in, ISS

Further genes annotated to more specific terms (6):
- Aanat (aralkylamine N-acetyltransferase)
- Atat1 (alpha tubulin acetyltransferase 1)
- Bag6 (BAG cochaperone 6)
- Kat7 (lysine acetyltransferase 7)
- Naa60 (N(alpha)-acetyltransferase 60, NatF catalytic subunit)
- Nat8 (N-acetyltransferase 8)
